Organism: Mus musculus
Source: miEAA, miRTarBase mature

microRNAs (11):
- mmu-miR-466p-5p
- mmu-miR-362-3p
- mmu-miR-466a-5p
- mmu-miR-324-3p
- mmu-miR-1187
- mmu-miR-466e-5p
- mmu-miR-329-3p
- mmu-miR-301b-3p
- mmu-miR-19b-3p
- mmu-miR-590-3p
- mmu-miR-181a-5p

microRNA set: Enpp4
